microRNA set: UAUUGCU
Species: Sus scrofa
Database: miEAA, miRBase Seed family mature

microRNAs (1):
ssc-miR-137
